Organism: Mus musculus
Source: Rat Genome Database disease ontology annotations
Evidence codes: IEP expression pattern; IMP mutant phenotype; ISO sequence orthology

Genes annotated directly (12):
- Ccl22 (C-C motif chemokine ligand 22): IEP PMID:12600821; IMP PMID:15466387
- Il13 (interleukin 13): treatment, IMP PMID:10857756
- Ccl11 (C-C motif chemokine ligand 11): IEP PMID:12600821; ISO PMID:15181185
- Cxcl10 (C-X-C motif chemokine ligand 10): IEP PMID:21273392
- Ccl2 (C-C motif chemokine ligand 2): IEP PMID:12600821 | treatment, ISO PMID:9042155
- Ccl1 (C-C motif chemokine ligand 1): IEP PMID:12600821
- Tlr9 (toll-like receptor 9): IMP PMID:17853411; ISO from CTD PMID:19797157
- Cxcl9 (C-X-C motif chemokine ligand 9): IEP PMID:21273392
- Ccl17 (C-C motif chemokine ligand 17): IMP PMID:15466387
- Ccl4 (C-C motif chemokine ligand 4): IEP PMID:21273392
- Tlr3 (toll-like receptor 3): IMP PMID:19009529
- Sod2 (superoxide dismutase 2, mitochondrial): ISO from CTD PMID:10673208

Disease: Respiratory Tract Granuloma
Granulomatous disorders affecting one or more sites in the respiratory tract.
Identifier: DOID:9002287
Synonyms: Respiratory Tract Granulomas
Parent terms: is a respiratory system disease; is a Granuloma
